# follicle-stimulating hormone activity (GO:0016913)

Organism: Rattus norvegicus
Source: miEAA, GO Annotations indirect mature

microRNAs (2):
rno-miR-21-3p rno-miR-433-3p
